# Spirochetes disease

Organism: Homo sapiens
Source: Enrichr library Rare Diseases AutoRIF Gene Lists
Set type: genes associated with a disease
Resource: https://amp.pharm.mssm.edu/geneshot/

Genes (100):
- ITCH (itchy E3 ubiquitin protein ligase)
- CD40 (CD40 molecule)
- CFP (complement factor properdin)
- TAT (tyrosine aminotransferase)
- NLRP3 (NLR family pyrin domain containing 3)
- STAR (steroidogenic acute regulatory protein)
- NAPA (NSF attachment protein alpha)
- TLR2 (toll like receptor 2)
- VIP (vasoactive intestinal peptide)
- TPR (translocated promoter region, nuclear basket protein)
- CD34 (CD34 molecule)
- CXCL11 (C-X-C motif chemokine ligand 11)
- AFM (afamin)
- NOS2 (nitric oxide synthase 2)
- CAD (carbamoyl-phosphate synthetase 2, aspartate transcarbamylase, and dihydroorotase)
- BAD (BCL2 associated agonist of cell death)
- TLR9 (toll like receptor 9)
- ABO (ABO, alpha 1-3-N-acetylgalactosaminyltransferase and alpha 1-3-galactosyltransferase)
- CCL2 (C-C motif chemokine ligand 2)
- PAM (peptidylglycine alpha-amidating monooxygenase)
- PALM (paralemmin)
- TLR5 (toll like receptor 5)
- CXCL10 (C-X-C motif chemokine ligand 10)
- C3 (complement C3)
- NOD2 (nucleotide binding oligomerization domain containing 2)
- TLR1 (toll like receptor 1)
- MIP (major intrinsic protein of lens fiber)
- DSP (desmoplakin)
- PREP (prolyl endopeptidase)
- CSK (C-terminal Src kinase)
- C2 (complement C2)
- ANG (angiogenin)
- LAT (linker for activation of T cells)
- RAN (RAN, member RAS oncogene family)
- C6 (complement C6)
- MARCO (macrophage receptor with collagenous structure)
- CD1D (CD1d molecule)
- CASP1 (caspase 1)
- CFHR1 (complement factor H related 1)
- CFH (complement factor H)
- MYD88 (MYD88 innate immune signal transduction adaptor)
- POR (cytochrome p450 oxidoreductase)
- MALL (mal, T cell differentiation protein like)
- CRP (C-reactive protein)
- RPE (ribulose-5-phosphate-3-epimerase)
- DST (dystonin)
- PLG (plasminogen)
- STS (steroid sulfatase)
- TARS1 (threonyl-tRNA synthetase 1)
- TTPA (alpha tocopherol transfer protein)
- C4BPA (complement component 4 binding protein alpha)
- FH (fumarate hydratase)
- GPI (glucose-6-phosphate isomerase)
- FAS (Fas cell surface death receptor)
- CXCL2 (C-X-C motif chemokine ligand 2)
- POLE (DNA polymerase epsilon, catalytic subunit)
- TNF (tumor necrosis factor)
- KY (kyphoscoliosis peptidase)
- ICAM1 (intercellular adhesion molecule 1)
- CXCL13 (C-X-C motif chemokine ligand 13)
- CXCL8 (C-X-C motif chemokine ligand 8)
- REN (renin)
- CIC (capicua transcriptional repressor)
- CD68 (CD68 molecule)
- GAN (gigaxonin)
- TLR4 (toll like receptor 4)
- MARS1 (methionyl-tRNA synthetase 1)
- CXCL1 (C-X-C motif chemokine ligand 1)
- MAK (male germ cell associated kinase)
- BID (BH3 interacting domain death agonist)
- POLL (DNA polymerase lambda)
- CXCL9 (C-X-C motif chemokine ligand 9)
- MSC (musculin)
- C9 (complement C9)
- OMP (olfactory marker protein)
- IL6 (interleukin 6)
- TG (thyroglobulin)
- C7 (complement C7)
- HK1 (hexokinase 1)
- PRKN (parkin RBR E3 ubiquitin protein ligase)
- BCR (BCR activator of RhoGEF and GTPase)
- CD14 (CD14 molecule)
- C5 (complement C5)
- SRI (sorcin)
- C4B (complement C4B (Chido/Rodgers blood group))
- AHR (aryl hydrocarbon receptor)
- AFP (alpha fetoprotein)
- HLA-DRB1 (major histocompatibility complex, class II, DR beta 1)
- CCL3 (C-C motif chemokine ligand 3)
- MAL (mal, T cell differentiation protein (MAL blood group))
- HP (haptoglobin)
- TLR7 (toll like receptor 7)
- IL17C (interleukin 17C)
- KIT (KIT proto-oncogene, receptor tyrosine kinase)
- RRP1 (ribosomal RNA processing 1)
- CCL5 (C-C motif chemokine ligand 5)
- CD46 (CD46 molecule)
- CD4 (CD4 molecule)
- IL10 (interleukin 10)
- CCL19 (C-C motif chemokine ligand 19)
